Organism: Homo sapiens
Source: Harmonizome dataset Pathway Commons Protein-Protein Interactions
Set type: interacting protein
Association: protein-protein associations from low-throughput or high-throughput protein-protein interaction data
Measurement: association by data aggregation

Genes (277):
ACACA, ACSL3, AGO2, AMER1, AMOT, APC, ARFGEF1, ARFGEF2, ARIH1, ASF1A, ATAD3A, ATAD3B, ATF4, ATP2B1, ATP5PF, ATXN10, AURKA, AXIN1, BCL10, BCL2L11, BMI1, BORA, BST2, BTG1, BTG2,
CAND1, CASP3, CCDC22, CCND1, CCNE1, CD4, CDC20, CDC25A, CDC25B, CDC34, CHPF, CHUK, CLPX, CLSPN, CLU, CNTNAP1, COPS4, CP, CRY1, CRY2, CSH1, CSNK2B, CTNNB1, CTTN, CUL1,
CUL4A, CYB5R1, DAGLB, DBN1, DDB1, DDIT4, DEPTOR, DLG1, DLGAP5, DYNLL1, DYNLL2, E2F4, EEF2K, ELAVL1, ELF3, EP300, EPB41L2, EPB41L3, EPOR, EZH2, FAF1, FASTKD4, FBXO5, FBXW11, FBXW8,
FGD1, FGD3, FOXO3, FZR1, GH1, GH2, GHR, GLI1, GLI2, GLI3, GPRASP2, GSK3B, HADHA, HADHB, HDAC3, HEY2, HIPK2, HIVEP1, HIVEP2, HNF4A, HNRNPC, HNRNPK, HNRNPU, HRAS, HSD17B12,
HSF1, HSP90AA1, HSP90AB1, IFNAR1, IGF2BP1, IKBKB, IKBKG, IL10RA, IPO9, IRAK1, JAK2, JUP, KDM1A, KDR, KEAP1, KRAS, KRT79, LRPPRC, MAP2K1, MAPK14, MCL1, MDM2, MTSS1, MYB, MYC,
MYO10, NCOR2, NEDD4, NEDD8, NFKB1, NFKB2, NFKBIA, NFKBIB, NPLOC4, NRDC, NRF1, NUAK1, NUAK2, NUDC, NUMB, OGT, OIP5, PCDH8, PDCD4, PER1, PER2, PHLPP1, PIP4P1, PLK4, PPP2R5E,
PRDX1, PREB, PRKACA, PRL, PRLR, PRMT5, PSMA1, PSMA2, PSMA3, PSMA4, PSMA5, PSMA6, PSMA7, PSMA8, PSMB1, PSMB10, PSMB2, PSMB3, PSMB4, PSMB5, PSMB6, PSMB7, PSMB8, PSMB9, PSMC1,
PSMC2, PSMC3, PSMC4, PSMC5, PSMC6, PSMD1, PSMD10, PSMD11, PSMD12, PSMD13, PSMD14, PSMD2, PSMD3, PSMD4, PSMD5, PSMD6, PSMD7, PSMD8, PSMD9, PSME1, PSME2, PSME3, PSME4, PSMF1, PTPN14,
PTTG1, RAE1, RANBP1, RANBP2, RASSF1, RBX1, RCAN1, RELA, RELB, REST, RNF7, RPS27A, RTN3, RTN4, SCAMP3, SERPINB4, SGPL1, SKP1, SKP2, SLC27A4, SLIRP, SMAD3, SMAD4, SMURF1, SMURF2,
SNAI1, SNRNP70, SP1, SRP14, SRP9, SUFU, SUN2, SUZ12, TAFAZZIN, TBK1, TERF1, TFAP4, TIAM1, TMEM192, TNF, TP53, TP63, TRAF3IP2, TRIB2, TRIM9, TSPAN15, TUBGCP2, TUBGCP3, UBA1, UBC,
UBE2D1, UBE2D2, UBE2D3, UBE2R2, UBQLN2, UBR5, UFD1, UHRF1, USP10, USP37, USP47, VCP, WDFY3, WEE1, WWC1, WWTR1, XPO1, XPO4, XPO5, YAP1, YWHAB, YWHAE, YWHAG, YWHAH, YWHAQ,
ZC3H12A, ZRANB1

Gene list: BTRC
beta-transducin repeat containing E3 ubiquitin protein ligase. This gene encodes a member of the F-box protein family which is characterized by an approximately 40 amino acid motif, the F-box. The F-box proteins constitute one of the four subunits of ubiquitin protein ligase complex called SCFs (SKP1-cullin-F-box), which function in phosphorylation-dependent ubiquitination. The F-box proteins are divided into 3 classes: Fbws containing WD-40 domains, Fbls containing leucine-rich repeats, and Fbxs containing either different protein-protein interaction modules or no recognizable motifs. The protein encoded by this gene belongs to the Fbws class; in addition to an F-box, this protein contains multiple WD-40 repeats. The encoded protein mediates degradation of CD4 via its interaction with HIV-1 Vpu. It has also been shown to ubiquitinate phosphorylated NFKBIA (nuclear factor of kappa light polypeptide gene enhancer in B-cells inhibitor, alpha), targeting it for degradation and thus activating nuclear factor kappa-B. Alternatively spliced transcript variants have been described. A related pseudogene exists in chromosome 6. [provided by RefSeq, Mar 2012] (NCBI Entrez Gene Database, 8945)
Link: http://www.ncbi.nlm.nih.gov/gene/8945
